# Hyperuricemia

Organism: Homo sapiens
Source: Harmonizome dataset DisGeNET Gene-Disease Associations
Set type: disease
Association: gene-disease associations curated from genetic association studies
Measurement: genetic association by data aggregation from genome-wide association and other genetic association studies

An acquired metabolic disease that has_material_basis_in an abnormally high level of uric acid in the blood. (Human Disease Ontology, DOID_1920)

Genes (205):
ABCA4, ABCC4, ABCG2, ACAT1, ACTA2, ADH1B, ADIPOQ, ADIPOR1, ADRB3, AFP, ALB, ALDH16A1, ALDH2, ALDOB, ALMS1, APLN, APOA1, APOC3, APOE, AR, ATN1, B2M, BAZ1B, BCAS1, BPIFA2,
CAPN1, CASP1, CASP3, CASP8, CAT, CCHCR1, CCL2, CCL5, CDC42BPG, CLDN16, CLTC, COL1A1, COMP, CRP, CSH1, CSH2, CST3, CXCL8, CYBA, DBP, DECR1, DPEP1, EDN1, EIF2AK3, ERCC8,
ETFA, ETV5, EZH2, FABP2, FBL, FBP1, FN1, FOXO3, FUZ, G6PC1, GCKR, GH1, GJA4, GLI2, GNAS, GNB3, GORASP1, GPATCH8, GPT, HAS2, HAVCR1, HBG1, HBG2, HFE, HLA-B,
HMBS, HMGCL, HNF1B, HNF4A, HNF4G, HPRT1, HSPA5, HSPA9, HTR2A, IFNL3, IGF1R, IL10, IL18, IL1B, IL6, JAK2, KCNJ1, KCNK3, KCNQ1, KHK, KLF2, KLRC4-KLRK1, KLRK1, LCN2, LOC105371045,
LRIG1, LRP2, MAOA, MAPK3, MEFV, MMP3, MPRIP, MSMB, MTHFR, MTOR, MUC1, MYC, NFAT5, NFATC1, NLRP3, NR3C2, OIT3, P2RX1, P2RX2, P2RX3, P2RX4, P2RX5, P2RX6, P2RX7, P2RY1,
P2RY2, PC, PFKM, PHKA2, PHKG2, PLA2G7, PNP, PON1, POU2F2, PPARA, PPARG, PRKG2, PRPS1, PRPSAP1, PRPSAP2, PSPH, PSPN, PYCARD, RAPGEF5, RARRES2, REG1A, RELA, REN, RIDA, RIPK3,
RRBP1, RREB1, SAA1, SARS2, SEC61A1, SELENBP1, SERPINA5, SFMBT1, SH2B1, SHBG, SHLD2, SIPA1L3, SIRT1, SLC17A3, SLC17A4, SLC22A11, SLC22A12, SLC22A2, SLC22A6, SLC22A8, SLC23A1, SLC25A26, SLC28A2, SLC2A6, SLC2A9,
SLC37A4, SLC40A1, SLC47A1, SLC4A1, SLC5A2, SLC5A8, SMAD3, SMN1, SMN2, SRF, STAT3, STS, STXBP3, SYT1, TCTA, THBD, TMEM171, TNF, TNFRSF11A, TNFRSF11B, TYMS, UCP2, UMOD, VEGFA, WDR72,
WNK1, WNT3A, XDH, ZNF365, ZPBP2

Link: https://www.disgenet.org/browser/0/1/0/C0740394
